Organism: Danio rerio
Source: Gene Ontology annotations
Aspect: molecular function
Evidence codes: IBA biological aspect of ancestor; IEA electronic annotation

Genes annotated directly (1):
- abcc3 (ATP-binding cassette, sub-family C (CFTR/MRP), member 3): enables, IEA; IBA

Genes annotated directly: enables, IEA (5):
abcc10 wu:fb13g09 abcc4 abcc1 abcc12

GO term: ABC-type xenobiotic transporter activity
Catalysis of the reaction: ATP + H2O + xenobiotic(in) = ADP + phosphate + xenobiotic(out).
Identifier: GO:0008559
Synonyms: ATP-dependent xenobiotic transmembrane transporter activity; xenobiotic transmembrane transporting ATPase activity
Parent terms: is a xenobiotic transmembrane transporter activity; is a ABC-type transporter activity
